# TFAP2A (transcription factor AP-2 alpha)

Organism: Homo sapiens
Source: ChEA3, Enrichr query co-occurrence library
Content: the 300 genes that most often appear with the factor in gene lists submitted for enrichment analysis

Co-occurring genes (298):
BHLHE40 EGR1 MYC FOS JUN NCOA3 GATA3 TFAP2C PXDN CCND1 SOX9 NR2F2 AURKB GATD3 ETS1 IGFBP3 CDKN1A KLF4 HOOK2 SMAD3 GATA2 CD44 DDIT4 SOX2 THBS1
BMP4 DUSP4 SERPINB8 PPARG EDN1 CEBPD RUNX1 PMAIP1 EPAS1 IER3 SGK1 DLEC1 PLPPR3 ID2 DSP FOXC1 NR4A2 FHL2 DDR2 TINAGL1 FOSL1 KLF5 ERBB3 CELSR1 TBX3
FN1 ID1 HMGA2 SOX4 LRIG1 EGFR CDH15 NR3C1 PTPRF FOXA1 PTP4A3 DUSP6 GPRC5A MEIS2 FGFR1 CXCR4 TFAP2B CCN2 ATF3 STAT1 NFIB NFIA ETV1 HOOK1 REXO2
IRX3 KRT18 LOXL2 ADM MYB CYP1B1 PTGS2 COL1A1 SOCS2 LEF1 JAG1 SLC2A1 GDF15 AHNAK CPA4 MEIS1 MSX2 CAV1 CCN1 EFNB2 GLI2 CEBPA TGFB2 ATP1B1 HSPB1
MAFB PERP APOE CLDN1 RGS2 FOSL2 CITED2 FANCA GADD45A CDKN2A ID3 STC2 TNC TGFBI BCL2 MET TPM1 ARL4C PCDH7 SLC7A5 HHAT SEMA3C PRDM1 PITX2 TBX2
TWIST1 SERPINE1 HIF1A NR2F1 LGALS3 TRIB1 RND3 MEST TGFBR2 BAMBI SIX1 FGFR2 CSTB FZR1 TP53 MECOM BCL6 S100A4 HOXA5 KRT7 LPAR1 GADD45B LMNA IGFBP5 MLF2
HTRA1 MEF2C DKK1 CXXC1 NDRG1 HOXA10 ARID5B PDGFA ZFHX3 KRT19 HMOX1 SNAI2 KLF6 WNT5A TCF7L2 ANXA1 CD9 COL4A1 TRIB3 MSX1 KRT8 ZFP36L1 VEGFA IGF1R SATB1
ALDH1A3 PHLDA1 MYOF MELTF ITGB4 PLA2G4A VAV3 CHEK2 CDK6 DUSP12 GATA6 PAX6 CRABP2 RUNX2 ANXA2 KIT TACSTD2 NAV2 CEBPB ADGRG1 OSER1 IRX5 DDR1 MMP2 CADM1
ICAM1 EBF1 ZIC2 NFIX TOP2A PMEPA1 EPHA2 TIMP2 ESR1 EXT1 CXCL10 CXCL12 ETV4 PITX1 PLAU S100A10 NRG1 VCAN VDR FZD1 FOXO3 MYBL2 EPHA4 EFNA1 POLR1G
SFRP1 SDC1 PRSS23 ID4 FAT1 PCDHB16 TEAD1 ZMIZ1 GHR EFNA2 GNAS SNCA MAF ETS2 EFNA5 TXNIP EGR3 MRTFA TM4SF1 EMP1 CDH2 JUNB AHR FOXQ1 MUC1
PDGFRA DPYSL2 TSC22D3 COL4A2 NT5E GPNMB MITF NRP1 EGR2 BCL11A APP CCNA2 PLPP3 CCL2 PLK2 NRIP1 SLC7A11 CCND2 FST ADAMTS1 ITGA2 HMGA1 PRKCSH ZFP36 SERPINE2
CDC20 BDNF ADAM12 ESRP1 GJA1 RRM2 RAI14 INSIG1 SATB2 TES TGIF1 BMP2 PRNP PKN1 COL12A1 LIMCH1 JUP TIMP3 IRX2 VIM COL5A1 STAT3 TGM2
